H3K36me3 GM12878 hg19
Homo sapiens, Enrichr library ENCODE Histone Modifications 2015

Set type: genes marked by a histone modification in a cell type, from ChIP-seq
Resource: http://genome.ucsc.edu/ENCODE/downloads.html

Genes (2531):
AANAT, AAR2, ABCA10, ABCA11P, ABCB10, ABCC10, ABCE1, ABHD11, ABHD17B, ABR, ABT1, ACAA1, ACACA, ACAD10, ACAD11, ACAD8, ACAD9, ACADM, ACADS, ACADSB, ACADVL, ACAP1, ACAP2, ACAP3, ACAT1,
ACAT2, ACBD5, ACBD6, ACCS, ACHE, ACKR4, ACLY, ACO2, ACOT13, ACOX3, ACP1, ACP2, ACTB, ACTG1, ACTR1A, ACTR8, ADAM1A, ADAM32, ADAMTS13, ADAR, ADARB1, ADCK2, ADCK5, ADCY3, ADCY7,
ADD1, ADHFE1, ADI1, ADIG, ADM5, ADNP, ADPRH, ADSL, ADSS2, AEBP2, AFG3L2, AFMID, AGAP2-AS1, AGER, AGPAT1, AGPAT5, AGRP, AIFM1, AIFM2, AIFM3, AKR1A1, AKR7A2P1, ALDOC, ALG5, ALG8,
ALOX12, AMDHD2, AMER1, AMIGO3, AMMECR1L, AMT, AMY2B, ANAPC1, ANAPC10, ANAPC2, ANAPC4, ANAPC5, ANAPC7, ANGPTL3, ANGPTL6, ANGPTL7, ANKLE1, ANKMY1, ANKRD13D, ANKRD26P1, ANKRD30BL, ANKRD33B, ANKRD36BP1, ANP32A, ANP32A-IT1,
ANP32B, ANP32E, AOC2, AP2A1, AP2A2, AP2M1, AP3B1, AP3D1, AP3M1, AP3M2, AP3S1, AP4M1, AP5B1, APEX1, APMAP, APOBEC3C, APOBEC3D, APOBEC3F, APOBEC4, APOE, APRT, ARCN1, ARF6, ARFRP1, ARHGAP35,
ARHGDIA, ARHGDIB, ARHGDIG, ARHGEF1, ARHGEF18, ARHGEF2, ARHGEF38, ARHGEF6, ARL5B, ARL6IP4, ARL8A, ARMC5, ARMCX2, ARMCX3, ARMCX4, ARMCX5, ARMCX6, ARMH3, ARPC1B, ARPC3, ARSA, ARSG, ASNSD1, ATF1, ATF2,
ATF4, ATF5, ATF6, ATF7, ATG3, ATG4B, ATG4D, ATG5, ATG7, ATG9A, ATIC, ATL1, ATL2, ATL3, ATN1, ATP5F1A, ATP5F1B, ATP5F1C, ATP5MC2, ATP5MC3, ATP5MF, ATP5MF-PTCD1, ATP5MGL, ATP5PB, ATP6V1H,
ATPAF2, ATRX, ATXN1, ATXN3, ATXN7, ATXN7L3, AUP1, AURKAIP1, AURKAP1, AVPI1, AVPR2, AZIN1, B3GALT4, B3GAT3, B3GNT8, B9D1, BACE1-AS, BACH1, BANF1, BAP1, BASP1P1, BAX, BAZ1A, BAZ1B, BAZ2A,
BBIP1, BBOF1, BBS1, BCKDK, BCL10, BCL2L12, BDP1, BET1, BFAR, BICDL3P, BIN2, BIN3-IT1, BLVRA, BMAL1, BMPR1A, BMPR1B, BMS1P4, BNIP3L, BOLA3-DT, BRD1, BRD9, BRICD5, BRMS1, BRMS1L, BRWD1,
BRWD3, BST2, BTAF1, BTBD1, BTBD6, BTBD7, BTF3L4, BTG1, BTG2, BTK, BTN2A1, BTN2A3P, BYSL, C10orf88, C10orf95, C11ORF48, C12orf57, C15orf40, C16orf54, C18orf32, C19orf33, C1QTNF6, C21orf91-OT1, C22orf15, C2orf76,
C8orf33, CAAP1, CABLES1, CABLES2, CACNG3, CACUL1, CALR, CAMK1D, CAMK2D, CAMKK2, CAMSAP1, CAPN10, CAPN15, CAPZA1, CAPZA2, CARD19, CATSPERQ, CATSPERT, CBFA2T3, CBY3, CCAR1, CCDC137, CCDC142, CCDC17, CCDC196,
CCDC88B, CCDC97, CCNL2, CCT6A, CD2BP2, CD320, CD59, CD63, CD68, CD86, CDC20, CDCA4, CDCA5, CDH24, CDK3, CDK9, CDKN2AIP, CDT1, CEMP1, CENPA, CENPN, CENPQ, CENPS-CORT, CENPT, CEP104,
CEP43, CERK, CES2, CFAP141, CFAP251, CFAP410, CFAP44, CFL1, CFL2, CFLAR-AS1, CHAF1A, CHCHD10, CHEK1, CHMP2A, CHMP4A, CHTF18, CILP2, CIRBP, CIRBP-AS1, CIRSR, CLASRP, CLDN15, CLDND1, CLIP2, CLOCK,
CLPTM1L, CLSTN1, CLSTN3, CMC2, CMC4, CMTM1, CNIH2, CNNM3, CNOT12, CNOT7, CNPY2, CNTF, COASY, COL10A1, COLEC11, COMTD1, COPB1, COPB2, COPG2, COPS2, COPS3, COPS4, COPS5, COPS6, COPS7A,
COPS7B, COPS8, COPZ1, COQ6, COQ8B, CORO1A, CORO1B, COX20, COX7A1, COX8A, CPEB2, CPEB3, CPEB4, CPT1B, CPT1C, CRAMP1, CROCCP2, CRTC2, CRYZ, CS, CSF2RB, CSKMT, CSNK1A1, CSNK1D, CSNK1G1,
CSNK1G2, CSNK1G3, CSTB, CSTF2T, CTDNEP1, CTNNAL1, CTRL, CTTNBP2NL, CTXN1, CUL4A, CUL7, CUZD1, CWH43, CXCR6, CXorf65, CYB561D1, CYB561D2, CYB5D1, CYBRD1, CYC1, CYCSP52, CYP27B1, CYP4V2, CYRIB, CYTH2,
DALRD3, DAZAP2, DBI, DCAF13, DCLK2, DCTPP1, DDA1, DDAH2, DDIT4, DDX28, DDX51, DDX54, DDX56, DEF6, DEMA1, DENND10, DENND10P1, DENND2D, DENND4B, DENND6A, DEPDC1, DEPDC1B, DEPDC4, DEPDC5, DEPP1,
DERL1, DFFB, DGCR11, DHCR7, DHFR, DHPS, DHRS4-AS1, DHX37, DHX58, DHX8, DHX9, DLD, DLG4, DMAC2, DMWD, DMXL1, DNAAF2, DNAJC21, DNAJC4, DNALI1, DNASE1L2, DND1, DNPEP, DOCK10, DOCK11,
DOK3, DORIP1, DPM3, DPP8, DPRXP4, DQX1, DRC10, DRC9, DSCC1, DSCR9, DSE, DSTNP2, DTL, DTX2P1-UPK3BP1-PMS2P11, DUS2, DUS3L, DUSP2, DUSP28, DUSP29, DVL2, DXO, DYNLT4, DYRK1B, E2F4, EAF1,
EARS2, EBLN2, ECM1, EEF1A1, EEF1AKMT1, EEF1B2, EEF1E1, EEF2, EFCAB12, EFL1, EGLN2, EID3, EIF1, EIF1AD, EIF2AK4, EIF4A1, EIF4A2, EIF4EBP3, ELAC2, ELMO3, ELMOD3, ELP5, EMD, EME1, EMG1,
EML3, EML4, EMP3, ENAM, ENC1, ENDOG, ENDOU, ENDOV, ENSA, ENTREP3, ENY2, EPM2AIP1, EPN1, ERAL1, ERICH1, ERLEC1, ERV3-1, ESYT1, EXOC3L1, EXOSC4, EXOSC6, EXOSC8, FADD, FAF1, FAF2,
FAM110B, FAM111A, FAM111B, FAM117A, FAM120A, FAM120B, FAM120C, FAM131A, FAM161B, FAM174C, FAM180B, FAM181A-AS1, FAM193A, FAM194C, FAM32A, FAM47E, FAM89B, FAN1, FANCD2, FANK1, FARP2, FARS2, FASTKD1, FASTKD2, FASTKD3,
FASTKD5, FBLL1, FBRS, FBXL6, FBXL9P, FBXO4, FCER1G, FCHSD1, FCHSD2, FCMR, FDX2, FECH, FEM1A, FERMT3, FES, FIS1, FLJ21408, FLJ23867, FLJ45513, FNDC5, FNDC8, FNDC9, FNTA, FOXD2-AS1, FRG1BP,
FRK, FRS2, FRYL, FSBP, FTH1, FTL, FTO, FTX, FUS, FUZ, FXN, FYN, GABARAP, GABPB1-IT1, GABRR2, GADD45B, GALNT4, GALR2, GALR3, GAN, GANAB, GARIN5A, GAS5, GATC, GCA,
GCHFR, GCNA, GDPD2, GEM, GEN1, GET4, GFER, GFM1, GFM2, GFPT1, GGA3, GGH, GGN, GID4, GIGYF1, GINM1, GINS4, GJC2, GK3, GLA, GLUD1, GLYATL3, GLYR1, GMNN, GMPPB,
GNAS-AS1, GNG10, GNGT2, GNL3, GNS, GP5, GP6, GPAA1, GPALPP1, GPI, GPN2, GPR15, GPR174, GPR18, GPR21, GPR82, GPS2, GPX1, GPX2, GRAMD1A, GRAMD1B, GRAMD2A, GRK6, GSDMB, GSTP1,
GTF2H1, GTF3C2, GTPBP6, GUCA1B, GUSBP5, GVINP1, GYG1, GYPC, GYS1, GZF1, H2AX, H3C6, H4C12, HACD2, HAL, HASPIN, HAUS1, HAUS8, HCFC1R1, HCG25, HCG26, HDAC1, HDAC2, HDAC3, HDAC5,
HDAC6, HDAC8, HDHD3, HDX, HECTD3, HELQ, HEMK2, HEXA-AS1, HEXIM2, HGD, HGS, HHIPL2, HIF1A-AS2, HIGD1A, HIGD1B, HIGD2A, HINT1, HINT2, HINT3, HIRIP3, HK2, HK3, HLA-E, HMCES, HMG20A,
HMGCS1, HMGN2, HMGN4, HNRNPA1, HNRNPA1P10, HNRNPH1, HNRNPUL2-BSCL2, HP1BP3, HPS1, HPS5, HPS6, HRAS, HS6ST1, HS6ST3, HSCB, HSD11B2, HSD3B7, HSF2BP, HSH2D, HSP90AB1, HSP90AB4P, HSPA5, HSPA7, HSPA8, HSPB9,
HSPE1-MOB4, HTT-AS, HUS1B, HYCC1, HYCC2, HYOU1, IAH1, IARS1, ICAM4, ICE1, ID3, IDI2-AS1, IER3IP1, IFFO1, IFI30, IFI35, IFI44, IFI44L, IFIT5, IFITM1, IGBP1P1, IKBKG, IL10RA, IL10RB, IL11RA,
IL18R1, IL1R1, IL6ST, ILF2, IMP4, IMPDH2, INAFM1, INE1, INO80E, INTS15, INTS7, IPMK, IPO7, IPO8, IPO9, IPPK, IQCC, IQCE, IQCK, IRF3, IRF9, ISCA2, ISG20, ISYNA1, ITGA10,
ITGB1BP1, ITGB1BP2, ITGB7, ITPKA, ITPKB, ITPKC, ITPR1, ITPR2, ITPR3, ITPRIP, ITPRIPL1, JARID2, JDP2, JMJD1C, JMJD8, JPT1, JRK, KAT14, KAT2A, KAT5, KATNB1, KBTBD4, KBTBD6, KCNJ14, KCNK7,
KCNV2, KCTD11, KIAA0930, KIAA1191, KIF9, KIF9-AS1, KLC1, KLC4, KLHDC9, KLHL2, KLHL3, KLHL5, KLHL6, KLHL8, KLHL9, KLRA1P, KMT2D, KPNA2, KRABD2, KRT10-AS1, KRT19P2, KRTAP16-1, KRTCAP3, KYAT1, KYAT3,
LAMTOR5, LARGE1, LARP1B, LARP4, LARP7, LARS2, LAS1L, LASP1, LAT, LCAT, LCOR, LDHA, LDHAL6B, LEAP2, LENG9, LETMD1, LGALS17A, LHB, LHFPL2, LIME1, LINC00174, LINC00273, LINC00515, LINC00851, LINC01530,
LINC02210, LINC02878, LINC03124, LITATS1, LMF2, LMO7, LNP1, LNX1, LNX2, LOC100128071, LOC100128361, LOC100129148, LOC100129480, LOC100129518, LOC100129931, LOC100130197, LOC100130348, LOC100130357, LOC100130522, LOC100130581, LOC100130705, LOC100131089, LOC100131193, LOC100132273, LOC100132891,
LOC100133315, LOC100133445, LOC100216546, LOC100271702, LOC100271836, LOC100287042, LOC100288123, LOC100288842, LOC100288846, LOC100289511, LOC100293516, LOC100505624, LOC100505761, LOC100505815, LOC100506046, LOC100506321, LOC100506469, LOC100506472, LOC100506548, LOC100506668, LOC100506866, LOC100507300, LOC100507331, LOC100527964, LOC100630918,
LOC100630923, LOC139201, LOC143666, LOC144438, LOC145663, LOC147727, LOC147804, LOC148413, LOC155060, LOC201477, LOC221442, LOC254100, LOC255512, LOC283624, LOC283663, LOC284009, LOC284801, LOC285033, LOC286190, LOC338799, LOC339803, LOC391322, LOC392232, LOC400236, LOC401320,
LOC401431, LOC439990, LOC493754, LOC641367, LOC641467, LOC644961, LOC646862, LOC654433, LOC678655, LOC728024, LOC728723, LOC728743, LOC728758, LOC728819, LOC729799, LOC729852, LOC730091, LOC730227, LOC93622, LPAR6, LPIN2, LRP5L, LRRC14, LRRC37B, LRRC4,
LRRC69, LRRD1, LRRK1, LRRN4CL, LRSAM1, LSM14A, LSM14B, LSR, LTB4R2, LY75-CD302, LYPLA1, LYPLA2, LYRM4, LYSMD1, LYSMD3, MAB21L2, MADD, MAEA, MAF1, MAMDC4, MAML1, MAML2, MAN2A2, MAN2B1, MANEA,
MANF, MAP3K2, MAP4, MAP7, MAPDA, MAPKBP1, MAPRE1, MARS1, MATN1, MAU2, MAVS, MBD1, MBLAC1, MBTPS1, MBTPS2, MCCD1, MCEE, MCM2, MCM3, MCM9, MCMBP, MDC1, MDH1, MDH2, MDM2,
MDM4, MDN1, MDP1, MEA1, MEAF6, MECR, MED1, MED20, MED24, MED4, MED6, MED8, MED9, MEI1, MEPCE, METTL26, METTL6, MFAP1, MFAP3, MFSD6L, MGAT2, MGAT5, MGC16142, MGC16275, MGRN1,
MIDEAS, MIEN1, MIER1, MIER2, MIER3, MIF, MIF-AS1, MIF4GD, MIR101-2, MIR103A1, MIR103A2, MIR103B1, MIR103B2, MIR106B, MIR1178, MIR1224, MIR1226, MIR1227, MIR1229, MIR1234, MIR1236, MIR1237, MIR1238, MIR1248, MIR1249,
MIR1282, MIR1291, MIR1292, MIR1296, MIR1301, MIR1304, MIR1306, MIR130B, MIR1322, MIR133A1, MIR1343, MIR135A1, MIR140, MIR141, MIR142, MIR144, MIR1469, MIR146A, MIR148A, MIR148B, MIR150, MIR1539, MIR155, MIR15A, MIR16-1,
MIR17, MIR181A2, MIR181B2, MIR1827, MIR185, MIR186, MIR18A, MIR1909, MIR191, MIR1914, MIR194-1, MIR195, MIR19A, MIR19B1, MIR200C, MIR20A, MIR21, MIR210, MIR210HG, MIR2110, MIR2116, MIR215, MIR219A2, MIR219B, MIR22,
MIR221, MIR222, MIR223, MIR2278, MIR23A, MIR23AHG, MIR23B, MIR24-1, MIR24-2, MIR2467, MIR25, MIR26A2, MIR26B, MIR27A, MIR27B, MIR2861, MIR29B2, MIR29C, MIR301A, MIR301B, MIR302A, MIR302B, MIR302C, MIR302D, MIR3064,
MIR3074, MIR30C1, MIR30E, MIR3115, MIR3121, MIR3122, MIR3124, MIR3127, MIR3128, MIR3130-1, MIR3130-2, MIR3136, MIR3138, MIR3140, MIR3142, MIR3145, MIR3146, MIR3153, MIR3157, MIR3162, MIR3165, MIR3173, MIR3175, MIR3176, MIR3177,
MIR3178, MIR3183, MIR3184, MIR3187, MIR3192, MIR3194, MIR320A, MIR320E, MIR324, MIR328, MIR331, MIR339, MIR33A, MIR34A, MIR3605, MIR3609, MIR3613, MIR3614, MIR3618, MIR3620, MIR3648-1, MIR3654, MIR3658, MIR3679, MIR3685,
MIR3687, MIR3714, MIR374A, MIR374B, MIR374C, MIR3909, MIR3918, MIR3921, MIR3926-1, MIR3926-2, MIR3939, MIR3940, MIR3942, MIR3944, MIR3960, MIR421, MIR425, MIR4256, MIR4258, MIR4261, MIR4262, MIR4271, MIR4273, MIR4285, MIR4287,
MIR4288, MIR4292, MIR4294, MIR4295, MIR4298, MIR4305, MIR4308, MIR4324, MIR4326, MIR4420, MIR4461, MIR4467, MIR4473, MIR4474, MIR4482, MIR4489, MIR4505, MIR4517, MIR4518, MIR451A, MIR451B, MIR4530, MIR4639, MIR4647, MIR4653,
MIR4656, MIR4657, MIR4658, MIR4659A, MIR4659B, MIR4663, MIR4667, MIR4673, MIR4680, MIR4681, MIR4685, MIR4688, MIR4691, MIR4700, MIR4706, MIR4708, MIR4709, MIR4712, MIR4721, MIR4722, MIR4723, MIR4730, MIR4732, MIR4737, MIR4742,
MIR4743, MIR4745, MIR4746, MIR4747, MIR4748, MIR4749, MIR4750, MIR4751, MIR4753, MIR4754, MIR4761, MIR4762, MIR4769, MIR4797, MIR4800, MIR4802, MIR492, MIR497, MIR5047, MIR505, MIR545, MIR548D1, MIR548K, MIR553, MIR555,
MIR570, MIR589, MIR590, MIR597, MIR600, MIR600HG, MIR602, MIR610, MIR612, MIR621, MIR636, MIR637, MIR641, MIR645, MIR647, MIR663A, MIR663B, MIR671, MIR7-1, MIR744, MIR761, MIR877, MIR922, MIR92A1, MIR93,
MIR937, MIR939, MIR941-1, MIR941-2, MIR941-3, MIR941-4, MIR942, MIRLET7A1, MIRLET7BHG, MIRLET7D, MIRLET7F1, MIRLET7G, MIRLET7I, MIS18BP1, MITD1, MKI67, MLLT10P1, MLX, MMP14, MMS19, MMUT, MNMIP1, MOB1A, MON1B, MORC2,
MORN3, MPHOSPH10, MPRIP, MRE11, MRI1, MROH6, MRPL12, MRPL2, MRPL20, MRPL24, MRPL27, MRPL28, MRPL33, MRPL36, MRPL41, MRPL46, MRPL52, MRPL57, MRPS11, MRPS12, MRPS16, MRPS18C, MRPS24, MRPS26, MRPS7,
MRS2P2, MSH4, MSMP, MSRB2, MSS51, MST1R, MTA2, MTERF1, MTG2, MTRFR, MTSS1, MUM1, MUTYH, MVB12A, MVP, MYO15A, MYO9B, MYOT, MZB1, MZT2A, MZT2B, N4BP2L1, NAA38, NACC1, NAE1,
NAPRT, NAT14, NAXE, NBPF10, NDST2, NDUFA12, NDUFA6, NDUFA7, NDUFAF3, NDUFAF4, NDUFAF5, NDUFB2, NDUFS3, NDUFV1, NECTIN4, NEK1, NEK2, NEK3, NEK4, NEK6, NEK8, NEK9, NELFB, NEMF, NEU3,
NEU4, NEUROG2, NFKB1, NFKB2, NFKBIA, NFS1, NFU1, NFX1, NFYA, NFYB, NGB, NGLY1, NHLH1, NIBAN1, NIF3L1, NINJ1, NIP7, NIPAL1, NIPAL2, NIPAL3, NIPAL4, NIT1, NKAPL, NKAPP1, NLRC3,
NLRC4, NLRC5, NLRP1, NMB, NNAT, NOLC1, NOP53, NOP56, NOP9, NPHP3-ACAD11, NPLOC4, NPPA-AS1, NPR2, NPRL2, NR1D2, NR1H2, NR1H3, NR2C1, NR2C2, NR2C2AP, NR3C1, NRBF2, NRBP1, NRF1, NRN1L,
NSG1, NSMF, NSUN2, NSUN5, NT5C, NTAQ1, NTPCR, NUBP1, NUBP2, NUBPL, NUDCD1, NUDCD2, NUDCD3, NUDT13, NUDT15, NUDT17, NUDT19, NUDT22, NUFIP1, NUP210L, NUTF2, NXF1, OCIAD1, OCIAD2, OCLM,
OFD1, OGFR, OGG1, OPA1, OPN3, OR1K1, OR1L6, OR2G6, OR2T1, OR2T2, OR2T3, ORAI1, ORAI2, ORAI3, ORC3, ORC6, ORMDL1, ORMDL2, ORMDL3, OSBPL7, OSGEP, OSM, OSTC, OTUB1, OXA1L,
OXLD1, P2RY11, PA2G4, PABIR1, PABIR2, PABPN1, PAF1, PAG1, PAGR1, PAN2, PAN3, PAOX, PAPOLA, PAPOLG, PAQR6, PAQR7, PARK7, PARL, PARN, PARP1, PARP10, PARP2, PARP4, PARP6, PARP8,
PARP9, PART1, PARVB, PARVG, PASK, PAX4, PAX5, PBLD, PBRM1, PBX2, PCGF1, PCYOX1L, PDE4D, PDE4DIP, PDHX, PDIA3P1, PECAM1, PEX16, PEX19, PFDN2, PGBD3, PGPEP1, PHB2, PHF23, PHF5A,
PHOSPHO1, PHOSPHO2, PHPT1, PHRF1, PIAS1, PIAS2, PIAS3, PIAS4, PIBF1, PIEZO1, PIEZO2, PIGC, PIGG, PIGN, PIK3C2A, PIM2, PIP5K1A, PIP5K1B, PIP5KL1, PKHD1L1, PLEKHA2, PLEKHA3, PLEKHA8, PLEKHB2, PLEKHJ1,
PLIN2, PLK4, PLP2, PLPP5, PLXNA1, PMAIP1, PMF1, PMF1-BGLAP, PMM2, PMS2CL, PMS2P1, PMS2P4, PNN, PNPLA4, PNRC2, POFUT4, POGK, POLD2, POLD4, POLDIP3, POLG, POLM, POLN, POLR2G, POLR2H,
POMK, POP4, POP5, POP7, POT1, PPA1, PPA2, PPAN, PPAN-P2RY11, PPAT, PPCS, PPIA, PPIB, PPID, PPIE, PPIEL, PPIF, PPIG, PPIH, PPM1A, PPM1B, PPM1F, PPM1G, PPM1K, PPM1M,
PPME1, PPOX, PPP1CA, PPP1R15A, PPP1R35, PPP3CA-DT, PPT1, PPWD1, PRAF2, PRAG1, PRDX2, PRDX5, PRKD3, PRKRIP1, PRMT1, PRMT2, PRMT2IP, PRMT5, PRMT7, PRR14, PRR22, PRRC2B, PRRC2C, PRRT2, PSCA,
PSKH2, PSMB10, PSMB5, PSMB6, PSMC3, PSMC4, PSMD2, PSMD8, PSME1, PSORS1C2, PTBP1, PTPN6, PTPRA, PTPRCAP, PTPRJ, PURA, PUS3, PVRIG, PWAR5, PWARSN, PYGO2, QARS, QPCTL, QSER1, RAB3A,
RAB3D, RAB3GAP1, RAB3GAP2, RAB4B-EGLN2, RAB5C, RAB8A, RABEP1, RABEP2, RABEPK, RABGGTB, RABIF, RACK1, RAD23A, RAD51L3-RFFL, RALBP1, RANBP10, RANBP6, RARS2, RAVER1, RBAK-RBAKDN, RBBP4, RBM3, RBM4, RBM5-AS1, RBM8A,
RBP5, RC3H1, RDH5, REC8, RECQL4, RELCH, REPIN1, RETSAT, RGS16, RHOA, RHOT2, RILP, RIN1, RING1, RINL, RIOX1, RIPK1, RLIM, RLN3, RMDN2, RNASEH2C, RNF113A, RNF167, RNF181, RNF4,
RNF5P1, RNU12, RNU4ATAC, RNU6ATAC, ROCK1P1, RPA4, RPL10, RPL10A, RPL11, RPL12, RPL13, RPL13P5, RPL14, RPL15, RPL17, RPL17-C18orf32, RPL18, RPL18A, RPL19, RPL21, RPL21P28, RPL22, RPL23, RPL24, RPL26,
RPL27, RPL27A, RPL28, RPL29, RPL3, RPL30, RPL31, RPL32, RPL34, RPL35, RPL36, RPL36A, RPL36A-HNRNPH2, RPL36AL, RPL37, RPL38, RPL39, RPL41, RPL6, RPL7A, RPL8, RPLP0, RPLP1, RPLP2, RPP14,
RPP25L, RPS10, RPS10-NUDT3, RPS11, RPS12, RPS13, RPS14, RPS15, RPS15AP10, RPS2, RPS25, RPS26, RPS28, RPS29, RPS3, RPS5, RPS6KB2, RPS8, RPS9, RPUSD1, RRAGB, RRM1, RRM2, RRP36, RSRC1,
RSRC2, RTEL1-TNFRSF6B, RUNX1-IT1, RUSC1, RUSC1-AS1, RXFP4, SAAL1, SAC3D1, SACK1D, SACK1E, SAE1, SAMD1, SAMD12-AS1, SAMD9, SAMHD1, SAP25, SAP30BP, SARNP, SARS2, SART1, SART3, SASH3, SASS6, SAXO2, SAXO6,
SBNO1, SC5D, SCAF4, SCAMP3, SCARNA11, SCARNA12, SCARNA14, SCARNA15, SCARNA18, SCARNA21, SCARNA22, SCARNA27, SCARNA4, SCARNA5, SCARNA6, SCARNA8, SCLT1, SCMH1, SCN1B, SCNN1D, SCO2, SCPEP1, SCRIB, SCRN3, SCYL1,
SDF2, SDF2L1, SDHAF2, SDHAF4, SDHAP3, SEC24C, SEC61B, SEC61G, SECISBP2, SELENOH, SELENOK, SELENOO, SELPLG, SEMA4D, SEPHS2, SETD1A, SETD1B, SETD6, SF3A2, SF3B4, SFXN1, SFXN2, SFXN4, SGPL1, SGPP1,
SGPP2, SGSM3, SGTA, SH2B1, SH2B2, SH2B3, SH2D5, SH3BGRL3, SHANK2, SHARPIN, SHLD1, SHLD2, SHPRH, SIDT1, SIDT2, SIGMAR1, SIPA1L1, SIRAL1, SIRAL2, SKA3, SLBP, SLC13A3, SLC15A2, SLC15A3, SLC15A4,
SLC16A1, SLC16A3, SLC16A4, SLC23A3, SLC25A10, SLC25A11, SLC25A12, SLC25A13, SLC25A14, SLC25A15, SLC25A17, SLC25A19, SLC25A22, SLC25A25, SLC25A28, SLC25A30, SLC25A31, SLC25A32, SLC25A33, SLC25A34, SLC25A36, SLC25A37, SLC25A38, SLC25A40, SLC25A42,
SLC25A43, SLC25A44, SLC25A45, SLC25A46, SLC25A47, SLC25A5-AS1, SLC25A53, SLC26A11, SLC30A1, SLC30A9, SLC33A2, SLC35B2, SLC3A2, SLC41A2, SLC4A2, SLC4A7, SLC7A6OS, SLC9A3-OT1, SLED1, SLTM, SLU7, SLX4, SMC2, SMC3, SMC4,
SMC5, SMC6, SMG5, SMG6, SMG7, SMG8, SMG9, SMIM15, SMIM26, SMPD4, SMUG1, SNHG12, SNHG29, SNHG7, SNHG9, SNORA10, SNORA11, SNORA11B, SNORA12, SNORA15, SNORA16A, SNORA16B, SNORA17A, SNORA17B, SNORA18,
SNORA20, SNORA21, SNORA22, SNORA23, SNORA24, SNORA25, SNORA26, SNORA27, SNORA28, SNORA29, SNORA2A, SNORA2B, SNORA2C, SNORA30, SNORA31, SNORA32, SNORA33, SNORA36A, SNORA37, SNORA38, SNORA3A, SNORA3B, SNORA4, SNORA40, SNORA41,
SNORA44, SNORA46, SNORA47, SNORA48, SNORA49, SNORA50A, SNORA50C, SNORA51, SNORA52, SNORA53, SNORA54, SNORA55, SNORA56, SNORA57, SNORA58, SNORA59A, SNORA59B, SNORA5A, SNORA5B, SNORA5C, SNORA6, SNORA60, SNORA61, SNORA62, SNORA63,
SNORA64, SNORA65, SNORA66, SNORA67, SNORA68, SNORA69, SNORA70, SNORA70D, SNORA70G, SNORA71A, SNORA71B, SNORA71C, SNORA71D, SNORA71E, SNORA72, SNORA74A, SNORA74B, SNORA75, SNORA78, SNORA79, SNORA7A, SNORA7B, SNORA80A, SNORA80E, SNORA81,
SNORA84, SNORA9, SNORD10, SNORD100, SNORD101, SNORD102, SNORD103B, SNORD103C, SNORD105, SNORD105B, SNORD107, SNORD108, SNORD110, SNORD116-12, SNORD116-13, SNORD116-14, SNORD117, SNORD119, SNORD12, SNORD121B, SNORD124, SNORD126, SNORD127, SNORD12B, SNORD12C,
SNORD138, SNORD139, SNORD15A, SNORD15B, SNORD19, SNORD19B, SNORD1A, SNORD1B, SNORD1C, SNORD2, SNORD20, SNORD21, SNORD22, SNORD23, SNORD24, SNORD25, SNORD26, SNORD27, SNORD28, SNORD29, SNORD30, SNORD31, SNORD32A, SNORD33, SNORD34,
SNORD35A, SNORD35B, SNORD36A, SNORD36B, SNORD36C, SNORD37, SNORD38A, SNORD38B, SNORD41, SNORD42A, SNORD42B, SNORD43, SNORD44, SNORD45B, SNORD46, SNORD47, SNORD49B, SNORD4A, SNORD4B, SNORD5, SNORD50A, SNORD50B, SNORD51, SNORD52, SNORD53,
SNORD54, SNORD55, SNORD56, SNORD57, SNORD58A, SNORD58B, SNORD58C, SNORD59A, SNORD59B, SNORD60, SNORD63, SNORD64, SNORD65, SNORD66, SNORD68, SNORD69, SNORD7, SNORD70, SNORD72, SNORD73A, SNORD74, SNORD75, SNORD76, SNORD77, SNORD78,
SNORD79, SNORD80, SNORD81, SNORD82, SNORD83A, SNORD83B, SNORD86, SNORD87, SNORD88A, SNORD88B, SNORD88C, SNORD9, SNORD90, SNORD91A, SNORD91B, SNORD95, SNORD96A, SNORD97, SNORD99, SNRNP200, SNX16, SNX20, SOCS1, SOCS4, SOCS6,
SP140L, SPACA9, SPATA21, SPATA24, SPATA25, SPATA6L, SPHAR, SPHK1, SPHK2, SPN, SPRYD4, SPSB2, SPTBN5, SRCAP, SRD5A1, SRGN, SRP14, SRRM5, SRRT, SRSF1, SRSF5, SRSF6, SSH3, SSNA1, SSR2,
SSR4, SSRP1, ST6GALNAC4, ST7-AS1, ST7-AS2, ST8SIA4, STAG3L4, STAMBP, STAP1, STARD7, STIM2, STING1, STPG4, STRIP1, STRIP2, STUB1, STX4, STX5, SUMO1, SUMO2, SUMO3, SUMO4, SUPT16H, SUPT20H, SUPT4H1,
SUPT6H, SURF6, SYCE1L, SYNE3, SYNGR2, SYNGR3, SYPL1, TAF10, TAF7, TAF9B, TAGAP, TAGLN, TAOK2, TAPBPL, TARS2, TAS2R3, TAS2R31, TBC1D3, TBC1D3F, TBCB, TBCC, TBXA2R, TCEAL8, TCF20, TCF25,
TCTA, TDP2, TEFM, TEKTIP1, TEP1, TERC, TET2, TET3, TEX38, TFAM, TFAP4, TFB1M, TFB2M, TFE3, TFEB, TFIP11, TFPT, TGDS, THAP11, THAP7-AS1, THOP1, THRAP3, THUMPD1, TICAM2, TIMCC,
TIMM10, TIMMDC1, TINF2, TK1, TLCD1, TLNRD1, TLR10, TM2D1, TM2D2, TM2D3, TM6SF2, TM9SF1, TMED10P1, TMED6, TMED9, TMEM106A, TMEM120A, TMEM131L, TMEM147, TMEM14B, TMEM14EP, TMEM167A, TMEM167B, TMEM170A, TMEM177,
TMEM179B, TMEM183A, TMEM183BP, TMEM184C, TMEM185B, TMEM186, TMEM208, TMEM223, TMEM70, TMEM81, TMEM86B, TMEM88, TMOD4, TMPRSS11BNL, TMSB10, TMSB4X, TNFRSF4, TNIP1, TNIP2, TOB2P1, TOMM20L, TOMM22, TOMM40, TOMM6, TOMM7,
TONSL, TOR1AIP1, TOR4A, TP53I13, TPRKB, TPST2, TRAF3IP2-AS1, TRAF7, TRAK1, TRAM1, TRAPPC14, TRAPPC2, TRAPPC5, TRERF1, TRIAP1, TRIM13, TRIM56, TRIM61, TRIM65, TRIP13, TRMT1, TRMT112, TRNAU1AP, TRPT1, TRPV1,
TSACC, TSLIG1, TSNAX, TSNAX-DISC1, TSPAN14, TSPAN31, TSPAN33, TSPOAP1, TSPYL1, TSPYL2, TSPYL3, TSSC4, TSSK4, TSTD1, TTC21A, TTC21B, TTC31, TTC33, TTC41P, TTC9C, TTLL3, TUBA1B, TUBB4B, TUBGCP2, TUBGCP3,
TUBGCP4, TUBGCP5, TUBGCP6, TUG1, TULP4, TUSC2, TUT1, TWF1, TWF2, TXK, TXNDC12, TYK2, TYMP, TYMS, TYMSOS, TYRO3P, TYW3, U2AF2, UBA2, UBA52, UBA6-DT, UBA7, UBALD2, UBB, UBC,
UBE2C, UBE2V1, UBFD1, UBIAD1, UBOX5, UBXN1, UBXN4, UEVLD, UFC1, UFL1, UFM1, UFSP1, UGCG, UGDH, UGP2, UNC119, UNC45A, UNC93B1, UPF3A, UQCC3, URGCP, USE1, USF1, USF2, USP21,
USP6NL, UTP14A, UTP14C, UTP25, VAMP1, VAPA, VAPB, VASN, VAV1, VAV2, VCP, VEGFB, VEGFD, VEZF1, VPS18, VPS26C, VPS28, VPS35, VPS37A, VPS39, VRK1, VRK2, VRK3, VSIR, WDR13,
WDR37, WDR45B, WDR54, WDR83, WDR97, WDSUB1, WNK4, WRNIP1, WWC3, WWP1, XBP1, XPA, XPC, YARS1, YIPF1, YIPF2, YIPF3, YIPF4, YIPF5, YIPF6, YJEFN3, YTHDC1, YTHDC2, YY1AP1, YY2,
ZBED10P, ZBTB20-AS1, ZBTB3, ZC3H10, ZC3H12A, ZFP36, ZFP36L2, ZFPL1, ZGPAT, ZGRF1, ZMAT2, ZMIZ2, ZMYND12, ZNF117, ZNF175, ZNF181, ZNF195, ZNF217, ZNF264, ZNF268, ZNF302, ZNF34, ZNF383, ZNF394, ZNF395,
ZNF446, ZNF48, ZNF500, ZNF513, ZNF544, ZNF567, ZNF577, ZNF581, ZNF593, ZNF594, ZNF595, ZNF609, ZNF699, ZNF713, ZNF718, ZNF766, ZNF777, ZNF865, ZNF875, ZNHIT2, ZNRD2, ZRANB1, ZRANB2, ZRANB3, ZRSR2,
ZSCAN12P1, ZSCAN2, ZSCAN29, ZSWIM1, ZW10, ZWINT
